Organism: Homo sapiens
Source: HGNC gene groups

Cytosolic (9):
CIAPIN1, NUBP2, CIAO2B, NUBP1, CIAO3, CIAO2A, MMS19, NDOR1, CIAO1

Mitochondrial (12):
- NFU1 (NFU1 iron-sulfur cluster scaffold)
- NUBPL
- ISCA2
- BOLA3 (bolA family member 3)
- FDXR (ferredoxin reductase)
- LYRM4 (LYR motif containing 4)
- NFS1 (NFS1 cysteine desulfurase)
- IBA57
- GLRX5 (glutaredoxin 5)
- FXN (frataxin)
- ISCA1
- ISCU

Gene group: Iron-sulfur assembly components
Identifier: HGNC group 1854
Child terms with annotated genes: Cytosolic iron-sulfur assembly components (9); Mitochondrial iron-sulfur assembly components (12)
